Organism: Homo sapiens
Source: Probes & Drugs

Targets (6):
- CYP3A4 (cytochrome P450 family 3 subfamily A member 4): biochemical pActivity 5.6
- ROCK1 (Rho associated coiled-coil containing protein kinase 1): cellular pActivity 8.22
- RPS6KA1 (ribosomal protein S6 kinase A1): biochemical pActivity 6.4
- CYP2C9 (cytochrome P450 family 2 subfamily C member 9): biochemical pActivity 5.6
- RPS6KB1 (ribosomal protein S6 kinase B1): biochemical pActivity 6.0
- CYP2D6 (cytochrome P450 family 2 subfamily D member 6 (gene/pseudogene)): biochemical pActivity 5.28

Compound: GSK-25
